Gene set: hsa-miR-188-3p
Species: Homo sapiens
Database: Harmonizome dataset TargetScan Predicted Conserved microRNA Targets
Link: http://www.targetscan.org/cgi-bin/targetscan/vert_70/targetscan.cgi?mirg=hsa-miR-188-3p
Set type: microRNA
Association: target gene-microRNA associations predicted using conserved miRNA seed sequences
Measurement: association by computational motif search

Genes (338):
ZNF565, ZNF624, ZNF799, ZNF732, ARRDC3, WBP11, NEXMIF, WWC3, SURF4, LIMD1, ZFP2, CSNK2A1, NRXN2, CXCL12, ZNF443, CUL3, NXPH2, SYT7, ZNF180, GAB1, FZD5, MED10, ZNF563, ZNF181, ZNF781,
RGS7BP, TCHH, PRNP, ZNF546, ATP8B1, NRN1, SENP2, DHX16, SPMIP5, ZNF302, IKZF2, ELOVL4, MED1, ZNF260, DOK4, ZNF780B, ZNF440, ABCA1, ZHX2, ZNF221, NEK3, GPX4, CLMN, TFB1M, ZNF367,
ZNF559, GCC1, ZNF439, ZNF814, ZNF514, TUSC2, ZNF594, CLINT1, ZNF674, LGI1, UBALD1, ZNF676, EVI5, ZNF844, DPY19L4, ZNF544, TOR1AIP2, BCL6, SMAP2, STON1, ZNF763, ARPP21, LCORL, RAP1B, PTPN3,
POC1A, KLRG1, CSRNP1, ZNF782, KLHL12, C5orf63, RRAGC, MAPRE2, SET, FAM156B, FAM156A, SIAH2, DDX27, SLC50A1, GLDC, CUL2, KCNAB1, TMEM35A, SCD, ZNF780A, ANP32A, PLET1, NALF1, HOMER2, F13A1,
MLEC, SAMD12, SNRPD1, SMO, USP27X, E2F3, DET1, PIGK, ZNF90, UBE2D3, RFX5, GSDME, TRPV1, SNX27, GGA2, CAPN13, ZRANB1, ABCG4, PTPN5, TMED9, MMP15, HSDL1, CHRD, SAP30L, APBA1,
FREM2, LEPROTL1, CMIP, PPP3R1, ACAD10, ZNF343, ZDHHC21, MC2R, SPECC1L, RBM15B, CSRP1, SRSF1, TPM4, ARF3, FLT1, SYNCRIP, TNRC6A, CD276, HMGA2, NIPBL, DNAJC14, PRCD, DIRAS2, VAMP7, AK3,
ZNF709, KRAS, TFCP2L1, PIANP, GIN1, NEUROG2, ATP1B4, PEG3, ARL3, INSYN2A, SACK1A, CHRDL1, CD164, PATL1, IPPK, GNB5, ANKRD40, STAG2, ADAM12, ZNF689, PAM, PPM1L, TEAD3, MAP3K3, ICE2,
YARS1, PERP, ARHGEF9, STK35, SEMA3A, NT5C2, AP3M1, BPNT2, LHX6, TRHDE, CDYL, CENPP, B3GALNT2, NGFR, OTX1, KLHL24, CRKL, PTBP2, DCAF11, ERLIN1, MPEG1, PELI3, SYT11, PAFAH1B2, MSTO1,
ADGRL2, WIPF2, DHRS7B, PGM5, CAMKV, TMEM64, PRTG, FECH, ZNF541, DENND4C, TEX13B, TSC22D2, CBX1, AEBP2, EFNB1, ZNF524, ZNF136, THBS2, MSL1, SLC31A1, SCRN1, ABTB3, SLA, PRDM16, REEP4,
ZNRF3, SIK2, PRDM4, DCAF7, RNF41, CAVIN1, KLHDC8B, RNF121, ZNF512B, DIPK2B, PLCXD3, TMCO1, OSBPL6, TARDBP, AGPS, SAMTOR, MSRB3, TCF20, ILF3, CD83, TSC22D3, DIXDC1, MYO5B, ELL2, RAB2A,
RAB3B, STIM2, PABIR1, CTIF, LETMD1, KDM6B, CYP26B1, PRKCA, ZNF146, SMYD4, IGF2BP1, TAOK2, TET3, UBL3, XPR1, CYRIA, CCND2, WAC, CYB561D1, RPS6KA3, SF3B3, ATXN1, GNL1, NCLN, SBNO1,
INO80D, AMPD2, U2SURP, LPGAT1, SUFU, TENT4B, KCTD7, RAPH1, PTPRD, RACGAP1, DYNLL2, HEYL, CLTC, HS2ST1, ELK1, CC2D1B, ABL2, SLC7A11, GDNF, MOB1B, MIR1915HG, KLF12, WDR81, LOC100507462, INSR,
ANTXR2, PCDH17, PTP4A1, MAPKBP1, CBL, KCNJ11, PTPRT, ZDHHC8, LPP, SESTD1, ZDHHC17, QKI, SOCS7, SOX12, B4GALT5, BTRC, VAX1, CUX1, VANGL1, PLXNA1, BTBD9, SRGAP3, PIRT, MNT, CCDC97,
PPP1R16B, NAV1, CRTAP, GDF11, ZBTB40, ST8SIA2, GABRA4, ZFP3, OSBPL2, JCAD, ZBTB7B, CREB5, MEX3A
